Organism: Homo sapiens
Source: Enrichr library Rare Diseases AutoRIF Gene Lists
Set type: genes associated with a disease
Resource: https://amp.pharm.mssm.edu/geneshot/

Genes (16):
CRLF1, POMC, MT-ND1, C5, ELP1, BCR, CNTF, CNTFR, STAT3, SOCS3, SOX10, SOX9, LIF, LIFR, OSM, TENT5A

Set: Stuve-Wiedemann syndrome
